Organism: Mus musculus
Source: Gene Ontology annotations
Aspect: biological process
Evidence codes: IBA biological aspect of ancestor; IEA electronic annotation; IMP mutant phenotype; ISO sequence orthology; ISS sequence or structural similarity

Genes annotated directly (10):
- Ell (elongation factor RNA polymerase II): involved in, IMP PMID:22195968; ISS; IBA; IEA; 1 more
- Ell2 (elongation factor for RNA polymerase II 2): involved in, ISS; IBA; IEA; ISO
- Ell3 (elongation factor RNA polymerase II-like 3): involved in, ISS; IBA; IEA; ISO
- Ice1 (interactor of little elongation complex ELL subunit 1): involved in, IBA; IEA; ISO
- Ice2 (interactor of little elongation complex ELL subunit 2): involved in, ISS; IBA; IEA; ISO
- Snapc1 (small nuclear RNA activating complex, polypeptide 1): involved in, IBA
- Snapc3 (small nuclear RNA activating complex, polypeptide 3): involved in, IBA
- Snapc4 (small nuclear RNA activating complex, polypeptide 4): involved in, ISS; IBA; ISO
- Snapc5 (small nuclear RNA activating complex, polypeptide 5): involved in, IEA
- Zc3h8 (zinc finger CCCH type containing 8): involved in, ISS; IEA; ISO

GO term: snRNA transcription by RNA polymerase II
The synthesis of small nuclear RNA (snRNA) from a DNA template by RNA Polymerase II (Pol II), originating at a Pol II promoter.
Identifier: GO:0042795
Synonyms: snRNA transcription from Pol II promoter; snRNA transcription from RNA polymerase II promoter
Parent terms: is a transcription by RNA polymerase II; is a snRNA transcription
